Transcription factor: DRGX (dorsal root ganglia homeobox)
Species: Homo sapiens
Database: ChEA3 tissue library, lung
Content: genes co-expressed with the factor in samples of this tissue

Co-expressed genes (300):
RP11-447H19.4 RP11-397P13.7 RP11-551G24.3 TRAJ61 SNRPCP1 GLULP6 RP11-54O7.10 RP11-365O16.1 TRH RP11-348H3.5 HYAL6P RPL32P1 RP11-747H12.5 CTC-422A18.2 RP11-84H6.1 SLC6A13 S100A11P1 RP3-432I18.1 EIF4EP4 TNMD UNC93B7 KRT2 RP11-336N8.4 CCNB1IP1P3 KRT33B
PTPN13 PRSS29P RP11-6C10.1 CFHR4 RP11-401N16.2 AMY1C ENSAP2 RP11-466F5.9 CALCR KCTD8 PHKBP2 RP11-325E14.2 NDUFB11P1 ASIC2 NPPB EEF1B2P8 BRINP1 GLULP4 RP11-147I11.1 TPSD1 CORO7-PAM16 CEACAMP8 HSD11B2 CRB2 SIRT4
CEACAMP7 KIR3DP1 RAX SLC10A2 ARPC3P2 TMA16P2 AC007256.5 ATP5PDP3 DPP4 RP11-87N24.1 TPSAB1 RP11-490G8.1 MPZL2 RP1-121G13.3 SUMO4 OXTR RP11-344N10.4 DIO2 TPSB2 CTC-232H10.1 CEACAMP6 LRCOL1 SULT6B1 KCNQ3 SPRED1
GFRA1 CBLN3 CD2AP HAND1 ARRDC3 CXXC1P1 FNIP2 RP11-174F8.1 MFRP PLPP4 KRT18P32 CDKL2 HPGD CDC42BPA ST3GAL5 RP13-39P12.2 RIMS1 AC008173.1 RP3-477M7.5 LCE3D CH17-232I21.1 CEACAMP11 KRT32 RP11-37J13.1 ITGB6
GLB1L3 AC013410.1 STK32A SLC6A14 ZDHHC21 RP4-592A1.2 CALM1P1 RP11-462B18.1 VWA2 RP11-529A4.4 PCP4L1 PLCB4 AC009237.17 AC009238.7 RP11-259P15.3 RP11-137L10.5 OR4F2P GSX2 ST13P18 YOD1 CDK18 CLPS AANAT MRPL37P1 UBE2HP1
ITPRID2 XKRX NAV2 NIPAL4 GLS TOP1P1 MATN2 RP11-19G24.1 HOXD1 RP11-15B24.5 RASSF4 STEAP4 RPEP6 RPL7AP65 RPL32P26 ITPKA DUX4L50 RPL36AP26 RP11-167N24.3 MPP7 PLPPR1 RP11-492I2.1 DDAH1 SGPP2 HHIPL1
FAM20A ARHGAP42 CPA3 PRODH TRPM8 CTD-3222D19.2 RP11-438L7.3 DNAJC5B MT1XP1 AC007325.2 SNX30 RP11-549L6.2 TNIK RP11-351I24.3 GAPDHP20 RP11-272L13.2 HHLA2 SP5 KBTBD11 RP11-201O14.2 AHCYL2 FOXQ1 IRX5 B3GNT6 FCGR2B
SLC60A1 AQP3 GLRXP3 HNRNPCP6 CRNN RPL26P9 ATP8A1 PCDH20 CEACAM6 C4BPAP2 GAPDHP28 SLC5A3 KRT16P1 RP11-87O11.1 RP11-555K12.2 KATNBL1P5 NRIP3 SLC16A9 AHR NDUFB8P2 PGM5 RP11-437B10.1 RP11-270F18.2 ATP11A DPYD
MUC21 AC003958.1 KRT41P RP11-87N3.6 PAM CD207 RP11-696F10.1 BMP2K RP11-255H23.2 CCL13 CTD-2258A20.3 XPR1 ESYT2 RPS18P13 CYP2A7 ANK3 CYP7B1 KHDRBS2 LRATD2 HABP2 RP11-134K13.2 TMEM62 HLF PPP2R3A RP11-269G24.7
PLTP ADAMDEC1 ARHGAP20 OR5B2 ESYT3 HLA-DOB MTMR3 NPC2 VN1R84P CCDC186 TMF1 FAM13A IGHV3-35 KIF13A OCLN FCHO2 GTSF1L ADGRF1 OR10G2 SDR16C5 TMEM14EP CADPS2 MS4A3 SCUBE2 LILRA3
RPS6KB1 MTRR PTGFR RP11-727F15.14 ANKRD22 ARHGEF38 CASD1 SDR16C6P NAPSA ESR1 FAM8A2P NAALADL2 COL8A1 CEACAMP9 RP11-3B7.7 SLC34A2 LRRN1 ACAD8 MDFIC AL356289.1 AC007016.3 PPP1R12BP1 CCL19 MMP28 ROS1
RP11-810O3.2 MBIP AMY2B WFDC11 VGLL2 SORCS3 MAGI3 WNT2B OR7A1P MYO5C RP11-80I15.1 DMBT1 RP11-405A12.1 TMEM45B PSG3 RP11-490K7.1 BMP3 CD180 CYLC2 LPP SGMS2 UGCG CTC-250P20.1 AKR1B1P2 VSIG1
